Signature: Leukemia_Erkeland06_25genes
Species: Homo sapiens
Database: GeneSigDB
Description: Supplementary Table 3e. Genes present in CIS identified in the Gr 1.4 model and differentially expressed in the pediatric AML dataset.
Tissue: Leukemia
Study organism: Human
Platform: affy_U133A
Source paper: PMID 16423987, SuppTable3e1

Genes (16):
MECOM, RXRA, MPL, NF1, FLT3, RP1-170O19.21, MTMR11, ZBTB16, JUNB, TXNIP, TP53, SOCS2, NOTCH1, ELF4, PLD3, TIE1
